GO term: interphase mitotic telomere clustering
Species: Candida albicans SC5314
Database: Gene Ontology annotations
Description: The process whereby the mitotic telomeres are gathered together during, or prior to, attachment to the nuclear envelope.
Identifier: GO:0120110
Synonyms: mitotic telomere clustering during interphase
Parent terms: is a telomere localization; part of mitotic telomere clustering and tethering at nuclear periphery
Aspect: biological process
Evidence codes: IEA electronic annotation

Genes annotated directly (1):
- IPL1 (aurora kinase): acts upstream of or within, IEA
